Lafora Disease
Homo sapiens, Harmonizome dataset DisGeNET Gene-Disease Associations

OMIM mapping confirmed by DO. [SN]. (Human Disease Ontology, DOID_3534)

Link: https://www.disgenet.org/browser/0/1/0/C0751783
Set type: disease
Association: gene-disease associations curated from genetic association studies
Measurement: genetic association by data aggregation from genome-wide association and other genetic association studies

Genes (90):
- NGF (nerve growth factor)
- DCTN4 (dynactin subunit 4)
- NFU1 (NFU1 iron-sulfur cluster scaffold)
- EPM2A (EPM2A glucan phosphatase, laforin)
- SQSTM1 (sequestosome 1)
- BDNF (brain derived neurotrophic factor)
- PTEN (phosphatase and tensin homolog)
- CSTB (cystatin B)
- CLN5 (CLN5 lysosomal BMP synthase)
- VCP (valosin containing protein)
- GYG1 (glycogenin 1)
- SNCA (synuclein alpha)
- INSRR (insulin receptor related receptor)
- SNCB (synuclein beta)
- NHLRC1 (NHL repeat containing E3 ubiquitin protein ligase 1)
- PFKL (phosphofructokinase, liver type)
- BCKDK (branched chain keto acid dehydrogenase kinase)
- CASP2 (caspase 2)
- SERPINI1 (serpin family I member 1)
- HSPA4 (heat shock protein family A (Hsp70) member 4)
- EPM2AIP1 (EPM2A interacting protein 1)
- CRMP1 (collapsin response mediator protein 1)
- AR (androgen receptor)
- PPP1R3B (protein phosphatase 1 regulatory subunit 3B)
- HSP90B1 (heat shock protein 90 beta family member 1)
- LRRK2 (leucine rich repeat kinase 2)
- STX1B (syntaxin 1B)
- TPP1 (tripeptidyl peptidase 1)
- PPP1R3C (protein phosphatase 1 regulatory subunit 3C)
- AMY2A (amylase alpha 2A)
- OPN1MW2 (opsin 1, medium wave sensitive 2)
- TRIM32 (tripartite motif containing 32)
- SCN1A (sodium voltage-gated channel alpha subunit 1)
- BCHE (butyrylcholinesterase)
- UTRN (utrophin)
- RMDN1 (regulator of microtubule dynamics 1)
- GTF2H1 (general transcription factor IIH subunit 1)
- MAPT (microtubule associated protein tau)
- MECP2 (methyl-CpG binding protein 2)
- NBL1 (NBL1, DAN family BMP antagonist)
- ACHE (acetylcholinesterase (Yt blood group))
- DCP1A (decapping mRNA 1A)
- GLUL (glutamate-ammonia ligase)
- HSF1 (heat shock transcription factor 1)
- CYP2D6 (cytochrome P450 family 2 subfamily D member 6 (gene/pseudogene))
- HSPA5 (heat shock protein family A (Hsp70) member 5)
- TARDBP (TAR DNA binding protein)
- OPN1MW (opsin 1, medium wave sensitive)
- CST3 (cystatin C)
- HIPK2 (homeodomain interacting protein kinase 2)
- NNAT (neuronatin)
- BCL2L13 (BCL2 like 13)
- ACP1 (acid phosphatase 1)
- FGFR3 (fibroblast growth factor receptor 3)
- LAMP2 (lysosome associated membrane protein 2)
- SYBU (syntabulin)
- RMDN2 (regulator of microtubule dynamics 2)
- DENR (density regulated re-initiation and release factor)
- GRN (granulin precursor)
- LMTK2 (lemur tail kinase 2)
- GFAP (glial fibrillary acidic protein)
- MICOS10-NBL1 (MICOS10-NBL1 readthrough)
- LAMP1 (lysosome associated membrane protein 1)
- APOE (apolipoprotein E)
- PARN (poly(A)-specific ribonuclease)
- DAPK2 (death associated protein kinase 2)
- GBA1 (glucosylceramidase beta 1)
- DSP (desmoplakin)
- RMDN3 (regulator of microtubule dynamics 3)
- CTSD (cathepsin D)
- DNAJC13 (DnaJ heat shock protein family (Hsp40) member C13)
- SLC1A2 (solute carrier family 1 member 2)
- KRAS (KRas proto-oncogene, GTPase)
- GRK5 (G protein-coupled receptor kinase 5)
- GRK2 (G protein-coupled receptor kinase 2)
- TTR (transthyretin)
- PVALB (parvalbumin)
- MAP1LC3A (microtubule associated protein 1 light chain 3 alpha)
- CHCHD2 (coiled-coil-helix-coiled-coil-helix domain containing 2)
- CBLL2 (Cbl proto-oncogene like 2)
- PRKN (parkin RBR E3 ubiquitin protein ligase)
- CLN3 (CLN3 lysosomal/endosomal transmembrane protein, battenin)
- NUP62 (nucleoporin 62)
- DNM1L (dynamin 1L)
- MUL1 (mitochondrial E3 ubiquitin protein ligase 1)
- CHI3L1 (chitinase 3 like 1)
- KHDRBS1 (KH RNA binding domain containing, signal transduction associated 1)
- ATP13A2 (ATPase cation transporting 13A2)
- LOC101060233
- SNCG (synuclein gamma)
